Anterior olfactory nucleus, posteroventral part
Mus musculus (genes given as human orthologs), Harmonizome dataset Allen Brain Atlas Adult Mouse Brain Tissue Gene Expression Profiles

Set type: tissue
Association: gene-tissue associations by differential expression of gene across tissues
Measurement: gene expression by in situ hybridization

High expression (407):
PDE6B, TMTC3, B3GAT1, PEX11G, PDE4A, VSTM2B, GASK1B, CRISP1, VAMP2, RTN4, TENM4, PDGFC, THOP1, PHYHIPL, GMPR, SLITRK4, ZFP90, WNT7B, ST3GAL1, TRIM55, INCA1, PTGES, TRIM42, GTPBP2, NR2C1,
LMCD1, ARHGEF7, BCL11A, RASAL2, SLC60A1, CRTAC1, NMT2, NDST4, TEX35, MAS1, CDK18, ROBO2, CDC42SE1, PCMTD1, OXTR, CIMAP2, PARP3, C1QTNF4, SPATA13, NEGR1, GRIA3, CCDC154, PLIN1, SPATA16, TSC2,
IRAG2, GP1BA, SLC22A1, COQ10B, FARP1, FAM3C, PPP1R21, ZMYND8, XKR4, IRF4, ME3, HS3ST2, CNIH2, ABCA13, CNGA1, BUB1B, RBM17, RALA, ENTPD1, MPHOSPH9, TPGS2, TEX46, BBS10, SPEG, EMID1,
MELK, STMN1, BRINP2, ACP7, PALM3, ABCC12, RTN3, SLITRK1, EXOC7, ZMYND11, PTN, NEU2, LIPT1, POLR3D, LDLRAD4, STK40, FBXO34, FOSL2, OCIAD2, RAD17, LRATD1, NTNG2, FAM163B, TXNDC17, TMBIM4,
SLC9A9, GP1BB, CCDC9B, PCP4, SCN4A, NR0B1, PTGS1, LTBR, GALNT4, SPATA6, AZI2, MMP7, ABHD12, NUDT11, GAPDH, PTP4A1, SCAMP5, TNFRSF10A, RBAK, ATXN10, NAV1, MN1, DCUN1D4, NPHP1, PCSK5,
PNMT, DUSP7, CYCS, MFSD2B, MAP3K10, CIMAP1C, COMMD1, EID2B, PRKCG, CRISP2, SPATS1, HNMT, INHBA, HOMER2, TMEFF1, PTGR1, BPIFA1, RNF223, PRKCA, LSM10, PUM1, ETF1, PPP1R3C, TMTC2, RARB,
NFIA, NFYA, LOC646862, AZIN1, ZNF513, ITGAV, NVL, ZBTB40, CNTN5, FUT2, CCDC57, DNAJB11, PRSS23, ANKAR, CFAP90, GNG4, UBR3, SCML4, HIVEP3, ARPC3, TRPS1, RPA3, SORCS2, CAP1, PTP4A3,
CGREF1, SNTG2, PLEKHA2, SNUPN, KCNIP3, SEPTIN1, MSL3, POLK, NECTIN1, TEPSIN, GET3, NGF, GCNT1, FIS1, SACK1B, ZNF362, ATP1B1, BARD1, ISM1, VWC2L, YWHAE, ADAMTS18, TMEM40, ACTL7A, TSTD2,
WDR27, GARIN5B, B4GALT2, RASA2, NHP2, ARL13B, PDSS2, ZSCAN12, ZNF296, LSM3, FGF8, DACT1, TDP1, DNMBP, SORCS3, FBXL6, CHN1, FJX1, DPY19L1, ABT1, AP2M1, TBX6, NECAB3, SYT5, FOXRED2,
CD19, MCU, CPB2, HSPA4, CPNE8, MGST3, PER1, ALOX15, CHD1L, TMEM88, CEP89, PCDHA13, GRIK3, SLC24A2, SLA, RNF133, SNCA, GDPD3, ADGRL1, PRCC, DOLPP1, SLC7A7, SPINDOC, RNF216, CHIC2,
YBX1, CDH10, ZFP41, UBL4B, CAVIN3, TOP1, CACTIN, PLAUR, ZFYVE1, PAN3, BRK1, CACNA1D, GRK6, IMP4, IL34, IGSF21, AHSG, SLC25A22, HCRTR2, COL6A1, NTM, GPR142, PRSS46P, ACBD4, LGR6,
PIAS2, SLFN5, NAB1, EOMES, ZNF839, ACTR2, TRIM40, CS, PPFIBP1, IPO13, NEK7, GPATCH11, TNPO2, ARHGAP21, ZFAT, SP8, DHH, VPS35L, SRSF9, ZBTB43, C1QTNF6, MED13L, IVNS1ABP, LOXL4, CCN3,
ENAM, RRAD, PRSS45P, ASXL3, USP12, NEURL1B, SLPI, RASGEF1B, ST8SIA5, SAMD4B, LRRC63, ZFR, FAT3, ARF3, WASF1, TSLIG3B, CHST1, PCNP, THY1, PPP2CA, ADAM20, CASK, DLGAP4, KRT15, IL18,
VIPR2, SPTLC1, GP6, DLGAP2, G2E3, SOX4, ANKEF1, FCHO1, PPM1E, DHPS, ZNRF2, COL4A2, PON3, TUSC2, XPC, CLIC1, KIF18A, KANK3, AAMP, STK11IP, PDGFRL, TTLL10, METTL9, CCDC32, PRKCE,
CCT7, PID1, PLP2, LDLRAD3, SNX18, OLFM1, AVIL, LACTB2, RNASEL, PTPRG, KRT24, CPLX3, C16orf46, OR10A2, PLPPR5, RGR, MOB1A, SREBF2, GRIN1, PCDHB12, FBXW9, NCOR1, WBP2NL, MYH13, C4orf17,
PPP1R7, RADX, OVOS2P, XPO5, ICA1, TTC9B, FGF12, CORT, CXCR4, POU3F4, UBA7, ARL4D, HS3ST1, ZBTB38, YRDC, UBE2K, SGTB, ECD, ATP11B, PPM1L, POLD3, PSMD8, TSPAN13, S1PR3, PAPOLB,
SELENOW, RTN1, CRMP1, ACR, SH3RF1, GPRIN3, GABRR1

Low expression (450):
SLC35E4, DENND6A, ZCWPW1, OR9Q1, ICE2, PFKFB1, KLHL42, CRYBG1, MATN3, BLOC1S5, RPL27, LMTK3, RAB38, S100A3, SLC5A6, STYK1, DUSP13B, LMNTD2, GGCT, TSPO, PRKAA1, CCDC82, COA4, IGFALS, TMPRSS11E,
SPMIP8, UCP3, STBD1, OR1S1, WNT9A, ATP9B, INO80D, TMEM41A, ACE, GPAM, CYP4F2, DIO1, LIPN, FBXW8, TPCN1, CUBN, DNALI1, JAG1, NINL, IL9R, RRAS, SQLE, NDUFA1, SNX31, SLC39A9,
WFDC1, IFTAP, OR2B11, TEAD1, MPI, SNX27, CCBE1, RCL1, TMED6, PEPD, AK3, RIMKLB, FAM234A, SLC38A12, CHLSN, BIRC7, PRSS41, CLEC18B, C5AR1, SGCG, REG1B, TSHZ2, PAPPA2, PLPPR1, ALDOC,
FRAT2, SOCS4, DCST1, HDAC1, CD207, NME8, ANKMY1, MAVS, FMO4, ECI1, UBA2, TMEM71, GPN1, GPLD1, IL12A, NOTUM, EFCAB9, KCNJ16, STARD10, CEP72, OVGP1, OR7A17, BBS2, RYK, MICU2,
PFN4, NDST2, BOD1L1, CHCHD4, PUDP, COBLL1, CD83, IFT70B, TBC1D7, BATF3, GPR108, TRAF2, PRELP, CFI, ARMH1, TSLIG1, TNS2, IL1R1, C17orf67, FLNB, QRFPR, ASPH, PCDHA2, GFRAL, RGN,
LIN9, PTGIS, PRR23A, PATE2, AS3MT, ARID5B, OFD1, BTBD9, HOXB2, PTGER3, PRKAA2, OR51E1, ZNHIT6, VCAM1, SRPRA, SUOX, OR7C1, RHBDL3, GGACT, ZNF665, MTBP, KCNMB2, TMEM107, CASKIN1, FASN,
FOXO4, CLDN14, NAA50, PAK4, EMB, FANCI, ARHGAP17, PRRG4, GLYCTK, COQ3, SRCAP, PCP2, CDHR2, NOP53, OLR1, IDO1, NEK4, FGF20, EGFL8, KPTN, PTRHD1, MYL9, PLIN5, PARP4, GJB6,
DENND1B, PAX7, HEMK1, TAX1BP3, TMEM52, MPP4, GHSR, NUBPL, ELAVL1, CHRNA1, ACSS3, NHS, TAS1R1, BLM, METTL21C, TKTL2, NAT2, OR52B2, ACRV1, PYGB, RNF19B, HMX3, TRMT112, DMRTB1, COG5,
PLCE1, ORC3, SPTLC3, CARMIL3, ATP1A4, SLC29A4, EML3, PIM3, NEK3, CAPNS1, TBC1D1, SERPINB9, CFAP157, MAPKAPK2, ERMARD, IFT46, KLHDC10, SH2D1A, IL33, HOXD8, FASTKD1, FAM217A, EDEM2, AEBP1, RCAN3,
MRPS34, ETNPPL, ADGRG4, SPTA1, RNASEH1, HLX, ABL1, AKR7A2, C12orf71, MYL2, CABLES1, SPRYD7, COL4A5, RGCC, MCUR1, PARVA, NAXE, ORMDL2, ENPP5, DCAF4, TMEM154, PAQR3, OXLD1, PCNX3, ZDHHC3,
NMNAT1, SRGAP1, ADTRP, UNC13D, KRT76, DOCK11, PACRG, ZNF566, ATL3, COL1A1, PRSS58, WHRN, CPTP, MRPL35, LYRM1, A1BG, ZSWIM2, GIGYF2, CLK1, OTX2, DVL1, PLGRKT, ALDH4A1, STAT5A, CFAP97,
YARS1, PCDHB2, SPINK8, OR56A4, LOC730159, RNF152, PTPRCAP, CD55, RNF212, COL5A1, TAAR6, LILRA5, MAEA, MYOF, TMEM229A, LAT, VAT1L, HYOU1, LRRCC1, CCR1, ITPR2, MRGPRE, RXYLT1, M6PR, CLTRN,
NMUR2, RPGRIP1, MS4A5, SLC22A4, SMTNL2, MMP20, CRYGN, CFAP52, TMEM45A, HYKK, APAF1, ADGRV1, RDM1, LSMEM1, FUNDC1, MPC1, DBP, MRRF, PROX1, HUWE1, SPTSSA, SNAP29, KRT27, PGRMC2, ZNF219,
MPL, MMP8, OCLN, TDP2, ASB1, CAMP, EGFLAM, OTOP3, MB21D2, CEP55, PHAX, YIF1A, ACLY, PPOX, MGAT3, BCAM, FGF9, IL6ST, ZBBX, SHBG, REN, KDM2A, FAM120B, HMGCL, CLK3,
ATAD5, CCDC78, PIGZ, FAM161B, NDFIP1, CYTL1, CHCHD2, HES7, CMTM3, DDX19A, TRIM38, CD34, ETS1, PHAF1, USP36, FBXO10, SMPDL3B, GRSF1, RPL26, DGKQ, P2RY13, PRPS2, NELFB, ITGA9, GRID2,
CCDC97, RERE, RGS13, ITGB3BP, SLC25A20, POGLUT1, DGCR2, TM9SF4, ABRAXAS2, ADAMTSL4, SMG6, PRLR, TMEM80, C1orf56, EIF4E3, CRYGS, BCL2L14, GNA13, STK35, PIWIL4, SLC19A1, PLCB4, CHPF, C18orf54, TERF2IP,
PLXNC1, TSC1, PDILT, SLC7A13, DNAH6, MRPL17, ABCC4, ZNF48, DUS2, PDE6C, TULP1, CXCR1, ZFP37, TMEM258, GLUD1, CSTB, FSIP1, CCDC68, EPHB2, LY6G5B, SLC1A6, EML4, TXLNA, SEMA4G, TSC22D4,
TSPAN4, CTSC, SF3A3, ALDH1A1, ST6GALNAC3, PDCD2, GLB1L2, ECI2, CYP4A22, MAP10, VWF, SCN9A, MRGPRX1, TMEM108, KHNYN, TPT1, UTP14C, TAF13, GNG13, MLXIPL, MPHOSPH6, PKP3, ANKRD65, WDR43, CDC16
